Organism: Caenorhabditis elegans
Source: Alliance of Genome Resources curated wild-type expression

Genes expressed here (3):
- egl-18 (Putative transcription factor egl-18): (Nematoda Life Stage, in situ reporter) PMID:11532911
- elt-6 (Transcription factor elt-6): (Nematoda Life Stage, in situ reporter) PMID:11532911
- hlh-2 (Helix-loop-helix protein hlh-2): (Nematoda Life Stage, immunohistochemistry) PMID:9187144

Structure: ABalappaa
embryonic cell
Identifier: WBbt:0006380
Parent terms: is a embryonic cell
